Organism: Homo sapiens
Source: Gene Ontology annotations
Aspect: molecular function
Evidence codes: IBA biological aspect of ancestor; IEA electronic annotation

Genes annotated directly (1):
- FUT8 (fucosyltransferase 8): enables, IBA; IEA

GO term: alpha-(1->6)-fucosyltransferase activity
Catalysis of the transfer of an L-fucosyl group from GDP-beta-L-fucose to an acceptor molecule to form an alpha-(1->6) linkage.
Identifier: GO:0046921
Synonyms: alpha(1,6)-fucosyltransferase activity; alpha-(1,6)-fucosyltransferase activity; alpha-1,6-fucosyltransferase activity
Parent terms: is a fucosyltransferase activity
Child terms with annotated genes: glycoprotein 6-alpha-L-fucosyltransferase activity (1)
